Organism: Homo sapiens
Source: Gene Ontology annotations
Aspect: biological process
Further genes annotated only to more specific terms: 329
Evidence codes: IBA biological aspect of ancestor; IDA direct assay; IEA electronic annotation; IMP mutant phenotype; ISS sequence or structural similarity; NAS non-traceable author statement; TAS traceable author statement

Genes annotated directly (15):
- AP3D1 (adaptor related protein complex 3 subunit delta 1): involved in, IEA
- CAV1 (caveolin 1): involved in, ISS
- CAV2 (caveolin 2): involved in, IDA PMID:12743374
- EPS15 (epidermal growth factor receptor pathway substrate 15): involved in, TAS PMID:9762922
- FNBP1L (formin binding protein 1 like): involved in, IDA PMID:20730103
- PLEKHF1 (pleckstrin homology and FYVE domain containing 1): involved in, IMP PMID:22115783
- SAR1A (secretion associated Ras related GTPase 1A): involved in, IBA
- SAR1B (secretion associated Ras related GTPase 1B): involved in, IBA
- SNX10 (sorting nexin 10): involved in, IBA
- SNX11 (sorting nexin 11): involved in, IMP PMID:23615901; IBA
- SORT1 (sortilin 1): involved in, IDA (occurs in adipocyte; part of Golgi to plasma membrane transport) PMID:15992544; IBA; IEA
- SYT1 (synaptotagmin 1): involved in, IDA PMID:27191789
- TBC1D20 (TBC1 domain family member 20): involved in, IEA
- WASL (WASP like actin nucleation promoting factor): involved in, ISS
- ZFYVE16 (zinc finger FYVE-type containing 16): involved in, NAS PMID:11546807

GO term: vesicle organization
A process that is carried out at the cellular level which results in the assembly, arrangement of constituent parts, or disassembly of a vesicle.
Identifier: GO:0016050
Synonyms: vesicle organisation
Parent terms: is a organelle organization
Child terms with annotated genes: phagolysosome assembly (16); vesicle budding from membrane (87); vesicle coat assembly (40); vesicle fusion (103); endosome organization (91); synaptic vesicle maturation (24); secretory granule organization (64); pigment granule organization (36); extracellular exosome assembly (1)
